Organism: Bos taurus
Source: Gene Ontology annotations
Aspect: biological process
Evidence codes: IEA electronic annotation; ISS sequence or structural similarity

Genes annotated directly (5):
- BAP1 (BRCA1 associated deubiquitinase 1): involved in, ISS; IEA
- YOD1 (YOD1 deubiquitinase): involved in, ISS
- USP33 (ubiquitin specific peptidase 33): involved in, ISS
- USP37 (ubiquitin specific peptidase 37): involved in, ISS; IEA
- USP20 (ubiquitin specific peptidase 20): involved in, ISS; IEA

Genes annotated directly: involved in, IEA (10):
A0AAF6Z7L1, MINDY3, MINDY4, MINDY4B, OTUD4, OTUD5, OTUD7B, TNFAIP3, USP25, USP5

GO term: protein K48-linked deubiquitination
A protein deubiquitination process in which a K48-linked ubiquitin chain, i.e. a polymer of ubiquitin formed by linkages between lysine residues at position 48 of the ubiquitin monomers, is removed from a protein.
Identifier: GO:0071108
Parent terms: is a protein deubiquitination
